Organism: Homo sapiens
Source: MSigDB 2026.2.Hs, Human Phenotype Ontology

Members (6):
- CD46 (CD46 molecule)
- CFH (complement factor H)
- CFI (complement factor I)
- FANCF (FA complementation group F)
- HELLPAR (HELLP associated long non-coding RNA)
- PPP2R5C (protein phosphatase 2 regulatory subunit B'gamma)

Gene set: HP_PLACENTAL_ABRUPTION
Placental abruption. Separation of the placenta from the uterus wall before delivery. [https://orcid.org/0000-0002-6410-0882]
Exact source: HP:0011419
